# Cladribine

Organism: Homo sapiens
Source: DSigDB
Evidence: approved drug, PubChem bioassay activity

Targets (14):
- APP (amyloid beta precursor protein)
- DCK (deoxycytidine kinase): Km 5.1 uM
- DRD3 (dopamine receptor D3)
- ESR1 (estrogen receptor 1): Potency 30.4199 uM
- GALR3 (galanin receptor 3)
- JAK2 (Janus kinase 2)
- MDM2 (MDM2 proto-oncogene)
- MDM4 (MDM4 regulator of p53)
- NFE2L2 (NFE2 like bZIP transcription factor 2): Potency 0.013 uM; Potency 5.8048 uM
- NR5A1 (nuclear receptor subfamily 5 group A member 1)
- RORA (RAR related orphan receptor A)
- TDP1 (tyrosyl-DNA phosphodiesterase 1): Potency 0.0075 uM; Potency 0.0082 uM; Potency 0.0092 uM; Potency 0.0094 uM
- TP53 (tumor protein p53): Potency 0.3413 uM; Ratio Potency (uM) 0.382964 uM; Potency 0.5012 uM; Potency 0.8413 uM
- YES1 (YES proto-oncogene 1, Src family tyrosine kinase): Potency 79.2586 uM
